# lethal (part 3 of 4)

Organism: Caenorhabditis elegans
Source: WormBase phenotype annotations
Further genes annotated only to more specific terms: 2903

Animals die prematurely at any stage of the life cycle.

Genes whose perturbation gives this phenotype, continued:
- lin-45: (allele) WB:WBVar00090333
- lin-48: (allele) WBPaper00003719; (RNAi) WBPaper00048645
- lin-49: (allele) WBPaper00003719
- lin-5 (Spindle apparatus protein lin-5): (allele) WB:WBVar02145162
- lin-53: (RNAi) WBPaper00028369
- lin-54: (allele) WB:WBVar00249954; (allele) WB:WBVar02146663
- lin-59: (allele) WBPaper00003719; (allele) WBPaper00036201
- lin-66: (RNAi) WBPaper00029258
- linc-159: (allele) WB:WBVar02148008
- lipl-7: (allele) WB:WBVar02146296
- lipl-8 (Lipase): (allele) WB:WBVar00252845
- lir-1: (RNAi) WBPaper00029258
- lmn-1: (allele) WBPaper00040258; (RNAi) WBPaper00029258
- lonp-1: (allele) WB:WBVar00317427
- lpin-1: (allele) WBPaper00033438
- lpr-1 (Lipocalin domain-containing protein;Lipocln_cytosolic_FA-bd_dom domain-containing protein): (allele) WB:WBVar00054352
- lrpr-1: (allele) WB:WBVar00252731
- lrr-1 (PIF1/LRR1 pleckstrin homology domain-containing protein): (allele) WB:WBVar00252207
- lsl-1: (allele) WB:WBVar00296365
- lsm-1: (allele) WB:WBVar00252236; (RNAi) WBPaper00029258
- lsm-6: (allele) WB:WBVar02125578; (allele) WB:WBVar02141186
- lsy-2: (allele) WB:WBVar00250367; (allele) WB:WBVar00600960; (RNAi) WBPaper00029258
- lsy-22 (STI1 domain-containing protein): (allele) WB:WBVar00252358; (RNAi) WBPaper00036225
- ltah-1.1 (Aminopeptidase ltah-1.1): (allele) WB:WBVar00249431
- M01G5.1: (allele) WB:WBVar02147159
- M01G5.10: (allele) WB:WBVar02147159
- M01G5.11: (allele) WB:WBVar02147159
- M01G5.12: (allele) WB:WBVar02147159
- M01G5.7: (allele) WB:WBVar02147159
- M01G5.8: (allele) WB:WBVar02147159
- M01G5.9 (ncRNA): (allele) WB:WBVar02147159
- M04B2.4: (allele) WB:WBVar00250443
- M106.3: (allele) WB:WBVar01473755
- M117.3: (RNAi) WBPaper00031384
- M176.15: (allele) WB:WBVar00249704
- M28.13: (allele) WB:WBVar00252094; (allele) WB:WBVar00597540
- mab-10: (allele) WB:WBVar00251552
- mab-19: (allele) WB:WBVar00000576
- mab-25: (allele) WB:WBVar00000569
- mac-1: (allele) WB:WBVar01474421
- madd-3 (Protein kinase domain-containing protein;putative dual specificity protein kinase madd-3): (allele) WB:WBVar00604078
- madf-3: (allele) WB:WBVar00296337
- mag-1: (allele) WB:WBVar00249677
- malt-1: (allele) WB:WBVar00249338
- map-2: (allele) WB:WBVar00251342
- mars-1: (allele) WBPaper00000813; (allele) WBPaper00001522; (allele) WBPaper00046343
- mat-1 (Cell division cycle protein 27 homolog): (allele) WBPaper00040589
- mat-3: (RNAi) WBPaper00031384
- math-33: (allele) WB:WBVar00252218; (RNAi) WBPaper00035946
- mau-1: (allele) WB:WBVar00144858
- mau-2: (allele) WB:WBVar00241227
- mau-4: (allele) WB:WBVar00241233; (allele) WB:WBVar00241234
- mau-6: (allele) WB:WBVar00241253
- mau-7: (allele) WB:WBVar00241255
- mau-8: (allele) WB:WBVar00241256
- mbd-2: (allele) WB:WBVar00250868
- mboa-1: (allele) WB:WBVar00251772
- mca-3: (allele) WB:WBVar01474144; (allele) WB:WBVar01474406
- mcd-1: (RNAi) WBPaper00029258
- mcm-4 (DNA replication licensing factor mcm-4): (allele) WBPaper00000975; (allele) WBPaper00040589
- mcm-6: (allele) WB:WBVar01474377
- mcm-7: (RNAi) WBPaper00029258
- mcp-1: (allele) WB:WBVar02146297
- mct-6 (Major facilitator superfamily (MFS) profile domain-containing protein): (allele) WB:WBVar00251447
- mdf-1 (uncharacterized protein): (allele) WBPaper00032281
- mdf-2 (HORMA domain-containing protein;Mitotic spindle assembly checkpoint protein MAD2A): (allele) WBPaper00037616
- mdmh-35: (allele) WB:WBVar02145162
- mdt-10: (allele) WB:WBVar02145162; (RNAi) WBPaper00029258; (RNAi) WBPaper00031331
- mdt-15: (RNAi) WBPaper00042082
- mdt-17: (RNAi) WBPaper00042082
- mdt-18: (allele) WBPaper00040589; (allele) WB:WBVar00249961; (RNAi) WBPaper00031331; 1 more
- mdt-19: (RNAi) WBPaper00029258; (RNAi) WBPaper00031331
- mdt-22: (RNAi) WBPaper00031331
- mdt-26: (allele) WB:WBVar00317320; (allele) WB:WBVar01474149
- mdt-30: (RNAi) WBPaper00029211
- mdt-31: (allele) WB:WBVar00253050; (RNAi) WBPaper00031331
- mdt-4: (allele) WB:WBVar00251837; (allele) WB:WBVar00251843
- mdt-8 (Mediator of RNA polymerase II transcription subunit 8): (RNAi) WBPaper00031331
- mec-7: (RNAi) WBPaper00029258
- mec-8: (RNAi) WBPaper00035946
- mek-2 (Dual specificity mitogen-activated protein kinase kinase mek-2): (allele) WB:WBVar00296437; (RNAi) WBPaper00029258
- mel-11: (allele) WB:WBVar02146654
- mel-26: (allele) WB:WBVar00250641; (RNAi) WBPaper00028751
- mel-28: (allele) WB:WBVar00251321; (RNAi) WBPaper00031384
- mel-46: (allele) WB:WBVar00250705
- memi-2: (RNAi) WBPaper00048645
- mep-1: (allele) WB:WBVar00249604; (RNAi) WBPaper00029258
- mesp-1: (allele) WB:WBVar00251171
- met-2 (Histone-lysine N-methyltransferase met-2): (allele) WB:WBVar00251529
- metl-13: (allele) WB:WBVar02125596
- metl-17: (allele) WB:WBVar00252508
- mett-10: (allele) WB:WBVar00251543
- mev-1: (allele) WB:WBVar00250099
- mfap-1: (allele) WB:WBVar00252133; (RNAi) WBPaper00029258
- mfsd-13.2 (Transmembrane protein 180): (allele) WB:WBVar02148336
- mig-14: (allele) WB:WBVar00251731
- mig-32 (Polycomb group RING finger protein 3 homolog mig-32): (allele) WB:WBVar00250771
- mig-39: (allele) WB:WBVar02147044
- mig-6: (allele) WBPaper00033006; (allele) WB:WBVar00249452
- mir-1829.3: (RNAi) WBPaper00006051
- mir-1832.1: (RNAi) WBPaper00029258
- mir-259: (allele) WB:WBVar02148285
- mir-4812: (RNAi) WBPaper00006051
- mir-50: (allele) WBPaper00031335
- mir-5552: (RNAi) WBPaper00029258
- mir-8205: (RNAi) WBPaper00029258
- mjl-1: (allele) WB:WBVar00250628
- mks-2: (allele) WB:WBVar00597558
- mlc-7: (allele) WB:WBVar00251036
- mlt-3: (allele) WB:WBVar02146844
- mlt-4: (allele) WB:WBVar00250476
- mlt-7: (allele) WB:WBVar00250758; (allele) WB:WBVar00252633; (RNAi) WBPaper00053771
- mlt-9: (allele) WB:WBVar00252642
- mma-1: (allele) WB:WBVar01474188
- mnat-1: (allele) WB:WBVar00251760; (RNAi) WBPaper00031384
- mnp-1: (allele) WB:WBVar00252068
- mog-4: (RNAi) WBPaper00029258
- mog-5 (putative pre-mRNA-splicing factor ATP-dependent RNA helicase mog-5): (RNAi) WBPaper00031384
- mog-7: (allele) WB:WBVar00252316; (RNAi) WBPaper00029258; (RNAi) WBPaper00048645
- mom-2: (allele) WBPaper00035406; (allele) WB:WBVar00249650
- mop-25.2: (allele) WB:WBVar00252310
- mpk-1: (RNAi) WBPaper00029258
- mppa-1: (allele) WBPaper00048759
- mppb-1 (Mitochondrial-processing peptidase subunit beta): (allele) WB:WBVar00250324
- mps-2: (allele) WB:WBVar00250995
- mrg-1: (allele) WB:WBVar00250235
- mrpl-10 (Large ribosomal subunit protein uL10m): (RNAi) WBPaper00031384
- mrpl-11: (allele) WB:WBVar02125613
- mrpl-17: (allele) WB:WBVar00296310
- mrpl-18: (allele) WB:WBVar01429573; (allele) WB:WBVar01474454
- mrpl-19: (allele) WB:WBVar00296417
- mrpl-22: (allele) WB:WBVar00251229
- mrpl-23: (RNAi) WBPaper00029258
- mrpl-40: (RNAi) WBPaper00029258
- mrpl-47: (allele) WB:WBVar02125541; (allele) WB:WBVar02141202
- mrpl-54: (RNAi) WBPaper00029258
- mrps-14: (RNAi) WBPaper00029258
- mrps-17: (RNAi) WBPaper00029258
- mrps-18B: (RNAi) WBPaper00029258
- mrps-22 (Mitochondrial Ribosomal Protein, Small): (allele) WB:WBVar00252194
- mrt-1: (allele) WB:WBVar00250501
- mtcl-1: (allele) WB:WBVar01474394
- mter-4: (allele) WB:WBVar00296372
- mtg-1 (CP-type G domain-containing protein;Mitochondrial GTPase 1): (allele) WB:WBVar02147159
- mtm-1: (RNAi) WBPaper00006051
- mtm-3: (allele) WB:WBVar02143901; (RNAi) WBPaper00006051
- mtm-5: (RNAi) WBPaper00006051
- mtm-6: (RNAi) WBPaper00006051
- mtm-9: (RNAi) WBPaper00006051
- mtr-4: (RNAi) WBPaper00029258
- mtrr-1: (allele) WB:WBVar00249694
- mua-3: (RNAi) WBPaper00040284
- mua-6: (RNAi) WBPaper00053771
- mud-1: (allele) WB:WBVar00241235
- mup-2: (allele) WB:WBVar00144763; (allele) WB:WBVar00274914
- mup-4: (allele) WB:WBVar00088890; (RNAi) WBPaper00040284
- mus-101: (allele) WB:WBVar00000351; (allele) WB:WBVar00088187; (allele) WB:WBVar00250726
- mvk-1: (allele) WB:WBVar02125214
- mxt-1: (allele) WB:WBVar02125517
- myo-3: (allele) WBPaper00001195
- mys-1: (RNAi) WBPaper00028549
- nac-2: (allele) WB:WBVar02145120
- nap-1: (allele) WB:WBVar00250284
- nars-1: (allele) WBPaper00000975; (allele) WBPaper00040589; (allele) WB:WBVar00249564
- nas-25: (allele) WB:WBVar00251696
- nas-37: (allele) WB:WBVar00249458
- nas-6: (allele) WB:WBVar00251815
- nas-7: (RNAi) WBPaper00029258
- nath-10: (allele) WBPaper00040589; (allele) WB:WBVar00251477
- nbet-1: (allele) WB:WBVar00252414; (RNAi) WBPaper00038455
- ncbp-1 (Nuclear cap-binding protein subunit 1): (allele) WBPaper00040589; (RNAi) WBPaper00036213
- ncbp-2: (RNAi) WBPaper00036213
- nck-1: (RNAi) WBPaper00046120
- ncs-2: (allele) WB:WBVar00250904
- ncx-1: (allele) WB:WBVar00252722
- ncx-2: (allele) WB:WBVar00252969
- ndc-80: (allele) WB:WBVar00597608; (allele) WB:WBVar01429528; (allele) WB:WBVar01473832
- ndk-1: (allele) WB:WBVar00249565
- ndua-13: (allele) WB:WBVar00250544
- ndub-7: (RNAi) WBPaper00029258
- nduf-7: (allele) WBPaper00046863; (RNAi) WBPaper00029258
- nduv-2: (allele) WB:WBVar02125272
- ndx-6: (RNAi) WBPaper00031384
- nekl-2 (Serine/threonine-protein kinase nekl-2): (allele) WB:WBVar00251984
- nep-25: (allele) WB:WBVar02148200
- nfs-1: (allele) WB:WBVar00252185
- nfu-1: (allele) WB:WBVar00251777; (RNAi) WBPaper00061852
- ngp-1: (allele) WB:WBVar01429527
- nhl-1: (RNAi) WBPaper00031384
- nhr-134: (allele) WB:WBVar00250801
- nhr-139: (allele) WB:WBVar00252063
- nhr-140: (allele) WB:WBVar00249952
- nhr-150: (allele) WB:WBVar00252857
- nhr-172: (RNAi) WBPaper00006051
- nhr-189: (allele) WB:WBVar00250312
- nhr-192 (Nuclear receptor domain-containing protein): (allele) WB:WBVar00250679
- nhr-22 (Nuclear hormone receptor family member nhr-22): (allele) WB:WBVar02145144
- nhr-23: (allele) WBPaper00040589; (allele) WB:WBVar00250321; (RNAi) WBPaper00048645
- nhr-25: (RNAi) WBPaper00048645
- nhr-30: (allele) WB:WBVar00249838
- nhr-31 (Nuclear hormone receptor family member nhr-31): (allele) WB:WBVar00250536; (allele) WB:WBVar00251933
- nhr-49: (RNAi) WBPaper00048645
- nhr-6: (allele) WB:WBVar00249895; (RNAi) WBPaper00048645
- nhr-63: (allele) WB:WBVar00250026
- nhr-66: (allele) WB:WBVar00250689
- nhr-67: (allele) WB:WBVar00251108; (allele) WB:WBVar00251143
- nhr-8: (allele) WB:WBVar00250764
- nhr-80: (RNAi) WBPaper00027749; (RNAi) WBPaper00048645
- nhr-85: (allele) WB:WBVar00251832
- nhr-91: (allele) WBPaper00048759
- nhr-97: (allele) WB:WBVar00250292
- nipi-3: (allele) WB:WBVar00252066
- nit-1: (allele) WB:WBVar00250202
- nkb-1: (allele) WB:WBVar00250712
- nlp-40: (allele) WB:WBVar00252636
- nlr-1: (allele) WB:WBVar00250996
- nmat-2: (allele) WB:WBVar00251720
- nob-3: (allele) WB:WBVar00054627
- nobh-1: (allele) WB:WBVar00603976; (allele) WB:WBVar01473766
- noca-1: (allele) WB:WBVar00604036
- nol-6: (allele) WB:WBVar00600862
- nola-3: (RNAi) WBPaper00029211
- npax-3: (allele) WB:WBVar00251586
- npp-13: (allele) WBPaper00048759
- npp-16 (Nuclear pore complex protein npp-16): (allele) WB:WBVar00296380
- npp-2: (allele) WB:WBVar00251129
- npp-21: (allele) WB:WBVar00250530; (allele) WB:WBVar00251754; (RNAi) WBPaper00031384
- npp-5: (allele) WB:WBVar00251822
- npp-6: (allele) WBPaper00040589; (allele) WB:WBVar00252834
- npp-8: (allele) WB:WBVar00251387
- npp-9 (Nuclear Pore complex Protein): (RNAi) WBPaper00005637
- npr-5: (allele) WB:WBVar00250483
- nprl-2: (allele) WB:WBVar01429594
- nprt-1: (RNAi) WBPaper00029258
- nsf-1: (allele) WB:WBVar00251126; (RNAi) WBPaper00031384
- nspd-7: (allele) WB:WBVar02146296
- nssp-7: (allele) WB:WBVar00250129
- nssp-84: (allele) WB:WBVar02125157
- nstp-3: (RNAi) WBPaper00029258
- nsun-1: (allele) WBPaper00060738
- nsy-1: (allele) WB:WBVar00249856
- nsy-7: (allele) WB:WBVar00251889
- ntl-2.1: (RNAi) WBPaper00029211; (RNAi) WBPaper00029258
- ntl-3: (RNAi) WBPaper00029258
- ntl-9: (RNAi) WBPaper00035946
- nuaf-1: (allele) WB:WBVar00249649
- nubp-1: (allele) WB:WBVar00252362
- nud-1 (Nuclear migration protein nudC): (allele) WB:WBVar00252604; (allele) WB:WBVar02141194; (allele) WB:WBVar02144946
- nuo-2: (allele) WBPaper00040589; (allele) WB:WBVar00597547
- nuo-5: (allele) WB:WBVar00251592
- nuo-6 (NADH dehydrogenase): (RNAi) WBPaper00029258
- nxf-1: (RNAi) WBPaper00004473
- oaz-1: (allele) WB:WBVar00251615
- obr-4: (allele) WB:WBVar02147002
- ocrl-1: (allele) WB:WBVar00249769; (allele) WB:WBVar00249790; (allele) WB:WBVar00249803
- oct-1: (allele) WB:WBVar00250392
- odd-2: (allele) WB:WBVar00250145; (RNAi) WBPaper00029258
- ogdh-1: (allele) WB:WBVar02125190
- oig-4: (allele) WBPaper00038066
- old-2: (allele) WB:WBVar00249977
- olrn-1: (allele) WB:WBVar00249699
- oma-1: (allele) WBPaper00048539
- oops-1: (allele) WB:WBVar01474024
- orc-1 (Origin recognition complex subunit 1): (allele) WB:WBVar01473788
- orc-2: (allele) WB:WBVar01474101; (allele) WB:WBVar01474388
- orc-3: (allele) WB:WBVar02125129
- orc-5: (allele) WB:WBVar02125548
- osm-11: (RNAi) WBPaper00029258
- osm-6: (allele) WB:WBVar00251808
- ost-1: (allele) WB:WBVar00249988; (allele) WB:WBVar01474221
- ostb-1: (allele) WB:WBVar02145162; (RNAi) WBPaper00031384
- paa-1: (allele) WB:WBVar00249687
- pab-2: (allele) WB:WBVar02146689
- pac-1: (allele) WB:WBVar02147044
- pak-1: (allele) WB:WBVar00249451; (RNAi) WBPaper00035946; (RNAi) WBPaper00046120
- pap-1: (RNAi) WBPaper00029258; (RNAi) WBPaper00032289
- par-1: (allele) WB:WBVar00251397
- par-2: (RNAi) WBPaper00031384
- par-3: (allele) WB:WBVar00250965; (allele) WB:WBVar00251561
- par-4: (allele) WBPaper00055640
- par-5: (RNAi) WBPaper00031384
- par-6: (allele) WB:WBVar00250418; (RNAi) WBPaper00029258
- pas-3: (allele) WB:WBVar02146649; (RNAi) WBPaper00031384
- pas-4: (RNAi) WBPaper00031384
- pas-5: (RNAi) WBPaper00031384
- pas-6: (allele) WB:WBVar00250903; (RNAi) WBPaper00031384
- pat-10 (EF-hand domain-containing protein): (allele) WBPaper00040589
- pat-12: (allele) WB:WBVar00251200
- pat-2: (allele) WBPaper00041266
- pat-4: (RNAi) WBPaper00046120
- pat-6: (allele) WB:WBVar00251794
- pat-9 (C2H2-type domain-containing protein;Zinc finger protein pat-9): (RNAi) WBPaper00048645
- patr-1: (allele) WB:WBVar00252234
- pax-1: (allele) WB:WBVar00252024
- pax-3: (allele) WB:WBVar00250736; (RNAi) WBPaper00035946
- pbo-1: (allele) WB:WBVar00252329
- pbrm-1: (allele) WBPaper00066277
- pbs-1: (RNAi) WBPaper00031384
- pbs-3: (RNAi) WBPaper00031384
- pbs-4: (RNAi) WBPaper00031384
- pbs-6: (RNAi) WBPaper00031384
- pbs-7: (RNAi) WBPaper00031384
- pcaf-1: (RNAi) WBPaper00029211
- pcn-1 (Proliferating cell nuclear antigen): (allele) WB:WBVar00251986
- pde-3: (allele) WB:WBVar00250958
- pdhb-1: (allele) WB:WBVar02141097
- pdi-2: (allele) WB:WBVar00249719
- perm-5: (allele) WB:WBVar00253017
- pfd-6: (allele) WB:WBVar00252179; (allele) WB:WBVar00252367
- pfk-1.1: (allele) WB:WBVar00604014
- pfs-2: (allele) WB:WBVar00252369
- pgl-1: (allele) WB:WBVar00251708
- pgs-1: (allele) WB:WBVar00251138
- pha-1: (allele) WBPaper00032000; (allele) WB:WBVar00252225; (allele) WB:WBVar00252293; 1 more
- pha-2: (allele) WB:WBVar00251003
- pha-4: (allele) WB:WBVar00252989; (RNAi) WBPaper00029258; (RNAi) WBPaper00048645
- phb-1: (allele) WB:WBVar00251436
- phb-2: (allele) WB:WBVar00251789
- phf-15 (PHD-type domain-containing protein): (allele) WB:WBVar00252530
- phy-4 (Fe2OG dioxygenase domain-containing protein): (allele) WB:WBVar00250059
- pid-3: (allele) WB:WBVar00251304
- pie-1: (allele) WB:WBVar00317384
- pifk-1A: (allele) WB:WBVar01473850
- pig-1: (RNAi) WBPaper00035946
- piga-1: (allele) WB:WBVar01473770
- pigk-1: (allele) WB:WBVar00251581
- pigm-1: (allele) WB:WBVar00252089
- pign-1: (allele) WB:WBVar00296714
- pigo-1: (allele) WB:WBVar00250868
- piki-1 (Phosphatidylinositol 3-kinase piki-1): (RNAi) WBPaper00006051
- pir-1: (allele) WB:WBVar00250488
- pis-1: (allele) WB:WBVar00250552
- pisy-1: (allele) WB:WBVar00251094
- pitr-1: (allele) WB:WBVar00252355
- pitr-3: (allele) WB:WBVar01429590
- pkc-2: (RNAi) WBPaper00046120
- plc-1: (allele) WB:WBVar00249767
- plc-3: (allele) WB:WBVar00250336
- plc-4 (Phosphoinositide phospholipase C): (allele) WB:WBVar00250512
- plk-1: (allele) WB:WBVar00251575; (RNAi) WBPaper00031384
- pmk-1: (allele) WB:WBVar00249708
- pmk-2: (RNAi) WBPaper00029258
- pmt-1: (allele) WB:WBVar01429582; (allele) WB:WBVar02125571; (RNAi) WBPaper00029127
- pmt-2: (RNAi) WBPaper00027622
- pnk-1: (allele) WB:WBVar01474206
- pnpt-1: (allele) WB:WBVar00250871
- pod-2: (RNAi) WBPaper00042257
- pold-2: (RNAi) WBPaper00031384
- pole-2: (RNAi) WBPaper00029258
- polg-1: (allele) WB:WBVar00251532
- polq-1: (allele) WB:WBVar00250334
- popl-1: (allele) WB:WBVar00249734
- pot-3: (allele) WB:WBVar00252340
- ppfr-1 (Serine/threonine-protein phosphatase 4 regulatory subunit 1): (allele) WB:WBVar00251115
- pph-4.1: (allele) WB:WBVar00250438; (allele) WB:WBVar00250580
- pph-6: (allele) WB:WBVar00252134
- ppm-1.A: (allele) WB:WBVar02148285
- pps-1: (allele) WB:WBVar00250126
- pptr-1: (allele) WB:WBVar00251755; (allele) WB:WBVar02148350
- pptr-2: (allele) WB:WBVar00600806
- pqbp-1.1: (allele) WB:WBVar00251130
- pqm-1: (allele) WB:WBVar00249890
- pqn-70: (allele) WB:WBVar00250444
- praf-3 (PRA1 family protein): (allele) WB:WBVar00250989
- prel-1: (allele) WB:WBVar00252270
- pri-1: (RNAi) WBPaper00029258
- pros-1: (allele) WB:WBVar00249310
- prp-21: (RNAi) WBPaper00029258
- prp-31: (allele) WB:WBVar02125506; (RNAi) WBPaper00029258
- prp-4 (Pre-mRNA processing factor 4 (PRP4)-like domain-containing protein): (RNAi) WBPaper00029258
- prp-6 (Pre-mRNA-processing factor 6): (RNAi) WBPaper00029258
- prp-8: (allele) WB:WBVar02125152; (allele) WB:WBVar02125263
- prpf-4: (allele) WBPaper00040589; (RNAi) WBPaper00029258
- prx-1: (allele) WB:WBVar00249440
- prx-3: (allele) WB:WBVar01474463
- prx-5: (allele) WB:WBVar00296734
- pry-1: (allele) WBPaper00005278; (RNAi) WBPaper00029258
- pssy-2: (allele) WB:WBVar00250915
- pst-1: (allele) WBPaper00035477; (allele) WB:WBVar00242153; (allele) WB:WBVar00252059
- ptc-1: (RNAi) WBPaper00026841
- ptc-3: (allele) WB:WBVar00251790; (RNAi) WBPaper00026841
- ptpn-22: (allele) WB:WBVar01429555; (RNAi) WBPaper00046120
- ptr-1: (RNAi) WBPaper00026841
- ptr-10: (RNAi) WBPaper00026841
- ptr-16: (RNAi) WBPaper00026841
- ptr-2: (allele) WBPaper00040589; (RNAi) WBPaper00026841
- ptr-4: (RNAi) WBPaper00026841
- ptr-6: (RNAi) WBPaper00026841
- puf-9: (RNAi) WBPaper00029255
- pun-1: (allele) WB:WBVar00054647
- pwp-1: (allele) WB:WBVar02146663
- pxn-2: (allele) WB:WBVar00252139
- pygl-1: (allele) WB:WBVar00597538
- pygo-1: (allele) WB:WBVar02125626
- pyr-1 (Glutamine-dependent carbamoyl-phosphate synthase): (allele) WBPaper00031153
- R02F2.7: (RNAi) WBPaper00029258
- R04F11.2: (allele) WB:WBVar00252027
- R05D11.9: (allele) WB:WBVar00251535
- R05D3.12: (RNAi) WBPaper00031384
- R05G6.18: (allele) WB:WBVar00250512
- R06B9.7: (allele) WB:WBVar00251731
- R06F6.8: (allele) WB:WBVar00251806
- R07B1.20: (allele) WB:WBVar00249312
- R07H5.11: (allele) WB:WBVar02145163
- R07H5.12 (ncRNA): (allele) WB:WBVar02145163
- R07H5.13: (allele) WB:WBVar02145163
- R07H5.14: (allele) WB:WBVar02145163
- R07H5.9: (allele) WB:WBVar02145163
- R107.10: (allele) WB:WBVar02145120
- R107.11: (allele) WB:WBVar02145120
- R107.2: (allele) WB:WBVar02145120
- R107.5: (allele) WB:WBVar02145120
- R107.9: (allele) WB:WBVar02145120
- R11G1.1: (allele) WB:WBVar02146295
- R11G1.10: (allele) WB:WBVar02146295
- R11G1.11: (allele) WB:WBVar02146295
- R11G1.2: (allele) WB:WBVar02146295
- R11G1.7: (allele) WB:WBVar02146295
- R11G1.8: (allele) WB:WBVar02146295
- R11G1.9: (allele) WB:WBVar02146295
- R12E2.17: (RNAi) WBPaper00031384
- R13.9: (allele) WB:WBVar00251586
- R13A5.11: (allele) WB:WBVar00600997
- R13H8.3: (allele) WBPaper00002914
- R13H8.4: (allele) WBPaper00002914
- R13H8.5: (allele) WBPaper00002914
- R13H8.6: (allele) WBPaper00002914
- R144.11: (RNAi) WBPaper00029258
- R144.13: (allele) WB:WBVar00251371
- R144.18: (RNAi) WBPaper00029258
- R148.3 (DUF2846 domain-containing protein;DUF4476 domain-containing protein): (allele) WB:WBVar00252887
- R166.8: (allele) WB:WBVar00251552
- R166.9: (allele) WB:WBVar00251552
- R186.3: (allele) WB:WBVar02125497; (allele) WB:WBVar02125498; (RNAi) WBPaper00031384
- R186.8: (RNAi) WBPaper00031384
- R53.5: (allele) WB:WBVar00252399
- rab-1: (allele) WB:WBVar00317538; (RNAi) WBPaper00031384; (RNAi) WBPaper00031857
- rab-10: (allele) WB:WBVar00317543; (RNAi) WBPaper00029258
- rab-11.1: (allele) WB:WBVar00251008; (allele) WB:WBVar00251195; (allele) WB:WBVar00251242
- rab-18: (allele) WB:WBVar00250998
- rab-5: (RNAi) WBPaper00031384; (RNAi) WBPaper00038432
- rab-6.1: (allele) WB:WBVar00250978; (allele) WB:WBVar00251063; (allele) WB:WBVar02145120
- rab-6.2: (allele) WB:WBVar00250885
- rab-7: (allele) WB:WBVar01473771; (RNAi) WBPaper00029258; (RNAi) WBPaper00031857
- rabs-5: (allele) WB:WBVar00250982
- rack-1: (allele) WB:WBVar00251176; (RNAi) WBPaper00046120
- rad-50: (allele) WB:WBVar00251511
- rad-54.L: (allele) WB:WBVar00250141; (allele) WB:WBVar00250275
- rae-1 (mRNA export factor rae-1): (allele) WB:WBVar00251617; (allele) WB:WBVar00251627
- ral-1: (allele) WB:WBVar00251601; (allele) WB:WBVar00597537
- ran-1: (allele) WB:WBVar00317447; (RNAi) WBPaper00005637
- ran-2: (allele) WB:WBVar00252240; (RNAi) WBPaper00005637
- ran-3: (RNAi) WBPaper00005637
- ran-4: (allele) WB:WBVar00250103; (allele) WB:WBVar00250432
- rap-1: (allele) WB:WBVar00249886
- rba-1 (putative histone-binding protein rba-1): (allele) WB:WBVar00251898
- rbbp-5: (allele) WB:WBVar00252196
- rbm-22: (RNAi) WBPaper00029258; (RNAi) WBPaper00048645
- rbm-39: (RNAi) WBPaper00029258
- rbm-42 (RNA-binding protein 42): (RNAi) WBPaper00029258
- rbmx-2: (allele) WB:WBVar02125566
- rbpl-1: (allele) WB:WBVar00597560; (RNAi) WBPaper00031384
- rbx-1: (RNAi) WBPaper00029258; (RNAi) WBPaper00031384; (RNAi) WBPaper00026616
- ref-2: (allele) WB:WBVar00249625
- rege-1: (allele) WB:WBVar02145141
- repo-1: (allele) WB:WBVar00296730
- rev-1: (RNAi) WBPaper00031384
- rfc-1: (allele) WB:WBVar02125254
- rfk-1: (allele) WB:WBVar02144068
- rfp-1: (allele) WB:WBVar00249968; (RNAi) WBPaper00029258
- rga-2: (allele) WB:WBVar00251653
- rgr-1: (RNAi) WBPaper00031331
- rheb-1: (allele) WB:WBVar00253021; (allele) WB:WBVar00296718
- rib-1: (allele) WBPaper00029050; (allele) WBPaper00031153
- rib-2: (allele) WB:WBVar00249740
- ric-7: (allele) WB:WBVar02148287
- rict-1: (allele) WB:WBVar00296347
- rig-3: (allele) WB:WBVar00251911
- rike-1: (RNAi) WBPaper00031384
- riok-1: (allele) WB:WBVar00252383; (RNAi) WBPaper00029258
- riok-2: (allele) WB:WBVar00252412
- rmd-1: (allele) WB:WBVar00250450
- rmd-3: (allele) WB:WBVar00251488
- rmh-2: (allele) WB:WBVar02148356
- rml-4: (allele) WB:WBVar00252704; (RNAi) WBPaper00029258
- rnf-113: (RNAi) WBPaper00031384
- rnp-4 (RNA-binding protein rnp-4): (RNAi) WBPaper00029258
- rnp-6: (allele) WBPaper00040589; (RNAi) WBPaper00029258
- rnr-1: (allele) WB:WBVar00251811; (RNAi) WBPaper00029258
- rnr-2: (allele) WB:WBVar00252526
- rog-1: (allele) WB:WBVar00250051
- rol-3 (Protein roller-3): (allele) WB:WBVar00241727; (allele) WB:WBVar00241837; (allele) WB:WBVar00241879; 8 more
- romo-1: (allele) WB:WBVar00252030
- rpb-11: (RNAi) WBPaper00026636
- rpb-3: (allele) WB:WBVar00597561
- rpb-5: (allele) WBPaper00040589
- rpia-1: (allele) WB:WBVar02125591
- rpl-10a: (allele) WB:WBVar01474211
- rpl-12: (allele) WB:WBVar02146663
- rpl-14: (allele) WB:WBVar00250129
- rpl-17: (allele) WB:WBVar01474433
- rpl-22: (allele) WB:WBVar00249901; (allele) WB:WBVar00249969
- rpl-32: (allele) WB:WBVar01474220
- rpl-34: (allele) WB:WBVar01474210
- rpl-39: (RNAi) WBPaper00029258
- rpl-8: (RNAi) WBPaper00031384
- rplp-0: (allele) WB:WBVar00251585; (allele) WB:WBVar01429620
- rpn-1: (RNAi) WBPaper00031384; (RNAi) WBPaper00028730
- rpn-11: (RNAi) WBPaper00031384
- rpn-3: (RNAi) WBPaper00031384
- rpn-6.1: (RNAi) WBPaper00031384
- rpn-8: (RNAi) WBPaper00031384
- rpoa-2 (DNA-directed RNA polymerase I subunit RPA2 homolog): (allele) WB:WBVar02141142
- rps-8 (Small ribosomal subunit protein eS8): (RNAi) WBPaper00031384
- rpt-3: (RNAi) WBPaper00031384
- rpt-4: (RNAi) WBPaper00031384
- rpt-5: (RNAi) WBPaper00031384
- rpt-6: (allele) WB:WBVar00251524; (RNAi) WBPaper00031384
- rrf-3: (allele) WB:WBVar00249641
- rrn-1.1: (allele) WB:WBVar02148058
- rrn-2.1: (allele) WB:WBVar02148058
- rrn-3.1: (allele) WB:WBVar02148058
- rrn-4.2: (allele) WB:WBVar00250322
- rrsr-1: (allele) WB:WBVar00250546
- rskn-2: (allele) WB:WBVar00249741
- rsks-1: (allele) WB:WBVar00250684
- rsl-24D1: (allele) WB:WBVar02125628
- rsp-1: (allele) WB:WBVar00249752
- rsp-3: (RNAi) WBPaper00029258
- rsp-7: (allele) WB:WBVar00252094
- rsp-8: (RNAi) WBPaper00029258
- rsr-2: (allele) WB:WBVar00251478; (RNAi) WBPaper00029258
- rtfo-1: (allele) WB:WBVar01429631; (allele) WB:WBVar01474337
- ruvb-1: (allele) WB:WBVar00251619; (RNAi) WBPaper00031057
- sacy-1: (allele) WBPaper00041364; (RNAi) WBPaper00031057
- saeg-2 (Suppressor of activated egl-4 protein 2): (allele) WB:WBVar00252211
- samp-1: (allele) WB:WBVar00251555
- sams-1: (allele) WB:WBVar00252517
- sams-5: (RNAi) WBPaper00029258
- san-1: (RNAi) WBPaper00029258
- sao-1: (RNAi) WBPaper00031384
- sap-49: (RNAi) WBPaper00029258
- sart-3: (allele) WB:WBVar02125508; (allele) WB:WBVar02141111
- sas-4: (allele) WB:WBVar00252522
- sas-6: (allele) WB:WBVar00296690
- sax-1: (allele) WB:WBVar02146295
- sax-3: (allele) WBPaper00003665
- sbp-1: (allele) WB:WBVar00251719; (RNAi) WBPaper00048645
- scc-2: (allele) WB:WBVar00251235
- scl-26: (allele) WB:WBVar02146857
- sco-1: (RNAi) WBPaper00029258
- scp-1: (allele) WB:WBVar02146654
- scyl-1: (allele) WB:WBVar00252828
- sdc-2: (RNAi) WBPaper00026779; (RNAi) WBPaper00029211
- sdha-1: (allele) WB:WBVar00251024
- sdhb-1: (allele) WB:WBVar02146654

Identifier: WBPhenotype:0000062
Parent terms: is a organism development variant
Child terms with annotated genes: embryonic lethal (3556); larval lethal (1387); adult lethal (92); terminal arrest variable (40); sexually dimorphic lethality (25)
